osteoporosis
Saccharomyces cerevisiae S288C, Alliance of Genome Resources disease annotations

A bone resorption disease characterized by decreased density of normally mineralized bone which results in the thinning of bone tissue and decreased mechanical strength.

Identifier: DOID:11476
Synonyms: age-related bone loss; age-related bone losses; age-related osteoporoses; age related osteoporosis; involutional osteoporosis; Osteoporoses
Parent terms: is a bone resorption disease; is a Metabolic Bone Diseases; is a Diseases of the Aged
Evidence codes: IEA electronic annotation; ISS sequence or structural similarity

Associated genes (9):
- GLR1 (glutathione-disulfide reductase GLR1): marker via orthology, IEA based on GSR (Hsa)
- HOG1 (mitogen-activated protein kinase HOG1): implicated via orthology, IEA based on Mapk14 (Rno)
- HST1 (histone deacetylase HST1): implicated via orthology, IEA based on Sirt1 (Rno)
- POL30 (proliferating cell nuclear antigen): marker via orthology, IEA based on Pcna (Rno)
- RCH1 (Rch1p): implicated, ISS based on SLC10A7 (Hsa) PMID:29878199
- SAC6 (fimbrin): implicated via orthology, IEA based on Pls3 (Mmu)
- SEC27 (coatomer subunit beta'): implicated via orthology, IEA based on COPB2 (Hsa)
- SIR2 (NAD-dependent histone deacetylase SIR2): implicated via orthology, IEA based on Sirt1 (Rno)
- SOD2 (superoxide dismutase SOD2): implicated via orthology, IEA based on SOD2 (Hsa)
